PMC8931935-JCB 202104022 DataS2.xlsx-Venn Up-Unchanged correlation-Common To Our Bioset Musc Atrophy And Musc DMD
Homo sapiens, Enrichr library Rummagene signatures

Study: PMC8931935
Set type: gene sets mined from supplementary tables of open-access papers
Resource: https://rummagene.com/

Labelled up (160):
ABCG4, ABTB3, ACBD7, ADAM7, ADCYAP1, AGO4, AKIP1, ALDH5A1, ANKRD46, AOAH, ARL16, ASTN2, ATP2B3, AVPI1, AXIN2, BTD, CATSPER2, CCDC152, CCDC62, CCL18, CCL3, CCL3L1, CCL3L3, CCPG1, CD33,
CDH7, CEP135, CFAP210, COQ9, CSTF2T, CUL4A, DAP3, DCTN1, DNAJC8, DYNC2I1, EEF1B2, EID3, EIF2B1, ELMO3, EVC2, FAHD1, FAM117B, FBH1, FEZF1, FRMPD4, FYB1, GALNT12, GALR1, GAST, GDPD2,
GID8, GPR156, GSC, GTF3C6, GUK1, H1-3, HDAC10, HEMK1, HMOX2, HPGDS, HYAL1, IGLL1, IGLL5, IL3RA, IL5RA, ING4, INVS, IP6K2, IRGM, IZUMO2, KHNYN, KIFC1, KRT84, LAD1, LAMTOR3,
LBX2, LHFPL7, LRCH2, LRRK1, MAGEH1, MASP2, MITD1, MKNK1, MLC1, MLYCD, MMRN1, MORC1, MPHOSPH10, MRGPRE, MRM3, MRPL10, MRPL24, MRPL30, MUC4, NCKAP5, NDUFAF2, NDUFS3, NXPH2, OSBPL11, PAPOLB,
PARP2, PCBD1, PLCL1, POLR2F, POLR2L, PPIL3, PRDM10, PRKRIP1, PRPF38A, QPRT, RAB8A, RABEPK, RAD9B, RBCK1, RESP18, RILPL2, RNF39, RPL36, RPLP2, RPS6KC1, RXFP2, S100G, SART3, SDHA, SERPINA6,
SERPINI2, SETD2, SH3BGRL2, SHQ1, SIGLEC6, SLC1A2, SLC60A1, SNTB1, SPATA4, ST6GALNAC3, STAT4, STN1, STRN, SUMF2, SUSD3, TAPBPL, TBXAS1, TCIRG1, THUMPD3, TLR7, TMEM9, TRAF4, TRAT1, TRIM36, TRPC5,
TUBG2, UBQLNL, USE1, UTP14A, UTP14C, VAMP1, ZRANB2, ZRSR2, ZRSR2P1, ZSCAN30
